Organism: Homo sapiens
Source: Harmonizome dataset GO Biological Process Annotations 2015
Set type: biological process

Genes (9):
- ACOT8 (acyl-CoA thioesterase 8)
- DNM1L (dynamin 1L)
- FIS1 (fission, mitochondrial 1)
- MFF (mitochondrial fission factor)
- PEX11A (peroxisomal biogenesis factor 11 alpha)
- PEX11B (peroxisomal biogenesis factor 11 beta)
- PEX11G (peroxisomal biogenesis factor 11 gamma)
- PEX19 (peroxisomal biogenesis factor 19)
- SEC16B (SEC16 homolog B, endoplasmic reticulum export factor)

Gene list: peroxisome fission
The division of a mature peroxisome within a cell to form two or more separate peroxisome compartments. (Gene Ontology, GO_0016559)
Link: http://amigo.geneontology.org/amigo/term/GO:0016559
